Organism: Mus musculus
Source: Alliance of Genome Resources disease annotations
Evidence codes: IEA electronic annotation

Associated genes (9):
- Hspd1 (heat shock protein 1 (chaperonin)): marker via orthology, IEA based on Hspd1 (Rno)
- Casp9 (caspase 9): marker via orthology, IEA based on Casp9 (Rno)
- Hmox1 (heme oxygenase 1): marker via orthology, IEA based on HMOX1 (Hsa)
- Hsp90aa1 (heat shock protein 90, alpha (cytosolic), class A member 1): marker via orthology, IEA based on Hsp90aa1 (Rno)
- Fas (Fas cell surface death receptor): marker via orthology, IEA based on Fas (Rno)
- Il1a (interleukin 1 alpha): marker via orthology, IEA based on Il1a (Rno)
- Pdcd10 (programmed cell death 10): marker via orthology, IEA based on Pdcd10 (Rno)
- Hif1a (hypoxia inducible factor 1, alpha subunit): marker via orthology, IEA based on Hif1a (Rno)
- Il1b (interleukin 1 beta): marker via orthology, IEA based on Il1b (Rno)

Disease: varicocele
A condition characterized by the dilated tortuous veins of the SPERMATIC CORD with a marked left-sided predominance. Adverse effect on male fertility occurs when varicocele leads to an increased scrotal (and testicular) temperature and reduced testicular volume.
Identifier: DOID:12337
Synonyms: scrotal varices; Varicoceles
Parent terms: is a vascular disease; is a male reproductive system disease; is a pelvic varices
